Gene list: PMC2702150__F3
Species: Homo sapiens
Database: Harmonizome dataset PFOCR Pathway Figure Associations 2024
Description: FIBROTIC DISEASE AND THE TH1/TH2 PARADIGM (Pathway Figure Optical Character Recognition, )
Study: PMC2702150
Link: https://pfocr.wikipathways.org/figures/PMC2702150__F3.html
Set type: pathway
Association: protein-pathway associations extracted from figures in published literature
Measurement: association by literature curation

Genes (8):
PLG, CD36, IL13RA1, TH, MMP9, OAT, CD4, NOS2
